# His bundle tachycardia

Organism: Homo sapiens
Source: Enrichr library Rare Diseases AutoRIF ARCHS4 Predictions
Set type: genes associated with a disease
Resource: https://amp.pharm.mssm.edu/geneshot/

Genes (200):
KIF1C, SLC28A1, C4A, POR, SERPINA11, PROC, ADH4, ACOX2, GLYCTK, RP5-966M1.6, DPYS, FMO3, ITIH4, ESRRA, PON1, ADH6, HPD, F12, ADH1A, CRAT, SLC2A2, F7, F11, CFH, CLUH,
SLC22A1, AFM, GLUD1, FCN2, CYP4F12, CYP8B1, INHBC, TSPAN9, FTCD, ABCB4, KNG1, VTN, F2, ENTPD5, BAAT, PC, UGT2B7, MYO18A, SEC16B, NOMO1, ANG, MFN2, ALB, MGAT4B, NFE2L1,
SLC39A14, TMEM63B, C6, HNF4A, GPT, CYP2E1, FGA, HP, ABCG8, SERPINA1, MTARC2, CYP2D6, UROC1, PLGLB2, HPR, C5, CYP2C8, C3P1, ORM2, PCK1, NR1I2, CFB, APOC3, MAOB, APOF,
PAH, G6PC1, ADH1C, PRKACA, APOA5, C8A, UGT1A4, CREB3L3, MST1P2, SAA4, EPHX1, C9, F13B, ASGR2, ACSM5, CFHR5, ALDH4A1, TOM1L2, HAO2, CYP2J2, AGXT2, C4BPA, H6PD, ITIH1, A1CF,
CYP4A11, CYP4F2, AMBP, HRG, GYS2, ATP2A2, BOK, SERPINA4, MST1, CPB2, CFHR4, FGG, OTC, SNTA1, OGDH, MTND4P20, UGT1A3, ARG1, C4B, SEMA4G, SLC38A3, NR1H4, TDO2, SERPINF2, SERPINA7,
FMO5, F9, AADAC, PCYT2, AGXT, SLC25A47, CYP4A22, NUCB1, CYP2C9, ACOT12, APOC1, TMPRSS6, ATRN, SERPINC1, CES2, HPN, C2orf72, MAT1A, LRP5, FGB, HPX, ACADVL, PLG, C1orf115, ITIH2,
GJB1, CYP2C18, CYP2A6, APOC4-APOC2, SLCO1B1, NAT2, APOH, AOX1, LPA, PRODH2, MBL2, LDHD, HGFAC, LDB3, C3, ORM1, FGL1, SLC10A1, ABCB11, CFHR2, BHMT2, AKR1C4, HSD17B6, MYOM1, SERPIND1,
RP4-608O15.3, PCK2, UNC45B, GOT1, C8B, TST, SLC22A7, HAO1, KHK, UGT2B10, RRBP1, HGD, AGT, ANGPTL3, CFHR3, SMYD1, APOC2, TAT, PACSIN3, ITIH3, SELENOP, TF, UGT2B4, ACO2, CERS2
